# Interleukin-12-mediated Signaling Pathway (GO:0035722)

Organism: Homo sapiens
Source: Enrichr library GO Biological Process 2026
Set type: genes annotated to a Gene Ontology biological process
Resource: http://www.geneontology.org/

Genes (9):
STAT4, PLCB1, IL12RB1, IL12A, IL12B, P4HB, TYK2, JAK2, IL12RB2
